# PMC2695499__F10

Organism: Homo sapiens
Source: Harmonizome dataset PFOCR Pathway Figure Associations 2023
Set type: pathway

Changes in OSM signaling (Pathway Figure Optical Character Recognition, )

Genes (7):
- IL6ST (interleukin 6 cytokine family signal transducer)
- JAK1 (Janus kinase 1)
- JAK2 (Janus kinase 2)
- OSM (oncostatin M)
- OSMR (oncostatin M receptor)
- STAT3 (signal transducer and activator of transcription 3)
- TYK2 (tyrosine kinase 2)

Study: PMC2695499
Link: https://pfocr.wikipathways.org/figures/PMC2695499__F10.html
